small mononucleate vegetative cell
Schizosaccharomyces pombe, PomBase single-locus phenotype annotations

A cell phenotype in which a cell contains one nucleus and has an abnormally low volume.

Identifier: FYPO:0007136
Synonyms: small mononucleate cell during vegetative growth
Parent terms: is a mononucleate vegetative cell; is a small vegetative cell

Genes whose perturbation gives this phenotype (1):
- mis3 (rRNA-processing protein Mis3): mis3-224 (amino_acid_mutation, Not assayed or wild type, cell growth assay) PMID:10947840
